Organism: Caenorhabditis elegans
Source: WormEnrichr library GO Biological Process AutoRIF Predicted zscore
Set type: genes predicted for the term from their co-expression with genes already linked to it

Genes (200):
W05F2.4, lron-3, ldb-1, zag-1, ZC190.4, pat-12, syg-1, ztf-27, blmp-1, inx-1, W01C8.5, F32B5.7, unc-1, unc-43, unc-68, tag-278, cor-1, wdr-62, F42H10.3, inx-13, sdpn-1, fdgt-1, unc-52, arrd-25, F54D1.6,
egal-1, hlh-30, ptp-1, T19C4.1, sem-4, egl-30, gid-2, spv-1, tnt-3, set-30, ttyh-1, frm-3, egl-13, rig-3, gldi-9, rga-5, rpl-11.2, bicd-1, unc-53, F42C5.9, tax-6, gldi-7, unc-44, T23F2.2, ifb-1,
Y57G11C.31, B0198.3, bam-2, fut-8, mup-2, F54E4.3, Y64G10A.7, kin-2, dys-1, rig-1, fhod-1, egl-15, nhl-1, cdh-9, rrc-1, tmc-2, pat-4, dnj-20, sfxn-5, eps-8, noca-2, wrk-1, mct-4, pat-2, ncx-2,
ifd-1, ftt-2, ifp-1, frm-5.1, pitp-1, lrch-1, egl-19, W03G11.4, oac-46, inx-5, exc-7, fln-2, mab-31, ltd-1, hif-1, nhr-3, rfip-1, prmn-1, F07A11.4, T13C2.3, F43B10.1, F11E6.8, unc-112, aex-3, T04B8.5,
unc-82, unc-73, tsp-14, clc-8, gei-1, ephx-1, F21C10.7, uig-1, C34C12.6, eff-1, efn-2, zfh-2, mrp-1, hum-4, gly-6, T28D6.4, ZK287.1, clc-6, tpa-1, C02B10.3, atgp-1, mca-2, syd-2, sup-12, F33G12.6,
sup-37, T13H5.1, dnj-24, acy-3, hum-6, acy-1, mxt-1, unc-96, tns-1, ddr-2, nrfl-1, unc-70, dim-1, asd-2, K09F5.6, mig-10, mig-6, C11E4.6, rgl-1, dep-1, F14B8.5, W06H8.6, deb-1, inx-12, apm-1,
cest-16, egl-44, T14B1.1, toca-1, frm-2, gei-15, soc-2, klc-2, ifo-1, alp-1, klp-3, pqn-89, shn-1, apl-1, dre-1, hlb-1, tmem-24, ctg-2, acr-8, plx-2, pes-4, dlk-1, inx-15, jph-1, hex-2,
kgb-1, dyc-1, tni-1, magu-4, jmjd-3.1, iff-2, F10G8.8, unc-115, dnbp-1, exc-5, unc-36, ttbk-7, tag-343, pan-1, kin-29, T19C3.4, C05D10.4, lim-9, alg-1, unc-83, R03H10.2, madd-2, F11D5.1, sorb-1, slo-1

Gene list: protein localization to basolateral plasma membrane (GO:1903361)
